Organism: Mus musculus
Source: miEAA, miRTarBase mature

microRNAs (1):
mmu-miR-149-5p

microRNA set: Adamts16
